# PMC6420765-12864 2019 5550 MOESM7 ESM.xlsx-RNA related-RNA Related Genes - ENRICH R - DOWN-regulated Genes On Polysome-Bound And Ribosome-Free Samples

Organism: Homo sapiens
Source: Enrichr library Rummagene signatures
Set type: gene sets mined from supplementary tables of open-access papers
Resource: https://rummagene.com/

Labelled down (149):
AARS1, ABCE1, ABCF1, AXIN2, BOP1, BRIX1, BYSL, CARS1, CDC123, DARS2, DCAF13, DDX25, DDX31, DDX52, DHX37, DKC1, EBNA1BP2, EEF1A1, EEF1A1P5, EEF1B2, EEF1E1, EIF4E, EMG1, EXOSC2, EXOSC3,
EXOSC8, FARSB, FBL, GATC, GRID2, GSPT1, GSPT2, HBS1L, HEATR1, IARS1, IGF2BP3, IMP3, ISG20L2, LARS2, LAS1L, LTV1, MAPKAPK5, MARS2, MDN1, MPHOSPH6, MRPL11, MRPL16, MRPL3, MRPL37, MRPL42,
MRPL47, MRPL51, MRPS17, MRTO4, MTERF3, NIFK, NIP7, NLE1, NOL11, NOL9, NOLC1, NOP16, NOP56, NOP58, NPM1, PABPC1, PABPC3, PABPC4, PARN, PNO1, PPA1, PTPRF, RAP2A, RBM3, RCL1,
RNPS1, RPF2, RPL11, RPL12, RPL13A, RPL14, RPL18A, RPL22L1, RPL23, RPL23A, RPL26, RPL26L1, RPL27, RPL27A, RPL32, RPL34, RPL35A, RPL36A, RPL37A, RPL37AP8, RPL38, RPL39, RPL39L, RPL3L, RPL4,
RPL6, RPL7, RPL7A, RPL9, RPLP0, RPLP0P6, RPP40, RPS10, RPS11, RPS13, RPS15A, RPS17, RPS18, RPS20, RPS24, RPS25, RPS26, RPS26P11, RPS27A, RPS29, RPS3, RPS3A, RPS6, RPS7, RPSA,
RPSA2, RRP1B, RRP9, RRS1, RSL24D1, SENP3, TARS1, TMEM33, TSC1, TSR1, URB2, UTP14A, UTP14C, UTP15, UTP18, UTP20, UTP3, WARS1, WDR12, WDR43, WDR74, XRN2, YARS1, YARS2

Study: PMC6420765
